Organism: Homo sapiens
Source: Harmonizome dataset COMPARTMENTS Text-mining Protein Localization Evidence Scores 2025
Set type: cellular component
Association: protein-cellular component associations from automated text-mining of biomedical literature
Measurement: association by text-mining

Genes (1000):
EXOC7, EXOC4, EXOC2, EXOC6, EXOC3, EXOC8, EXOC1, EXOC5, RALA, RALB, RAB11A, RAB8A, CDC42, EXOC6B, RAB3IP, RHOQ, RALGDS, ARF6, SNAP25, RABIF, RAB5A, RAB10, STX4, SLCO1B1, SLC2A4,
ZNF787, MYO5B, IQGAP1, COG4, MYO5A, EXOC3L1, VAMP7, VPS53, RAB11FIP3, RAB4A, UNC13B, MYH14, COG5, STX3, VTI1B, VPS54, AGFG1, VAMP3, RAB6A, RALGAPB, RAB1A, RAB27A, COG8, RAB35, COG2,
SNAP23, EXOC3L2, VPS51, FUT2, CNTRL, RNASE13, VPS45, RGL2, COG3, WASL, COG1, RHOA, GOLPH3, RABEP1, VAMP2, COG7, AKT1, NSF, EEA1, FZR1, PLEK2, TFRC, TBK1, TRAPPC9, PLEK,
IFT20, TRAPPC1, WAS, VPS52, ARHGEF2, ARF4, TRAPPC3, ARHGAP1, MYO5C, ARF1, STXBP5, NAPSA, RAB13, STX16, SEPTIN7, VAMP8, COG6, MYRIP, RAB3A, IFT88, PALS1, STX5, VAMP1, SERPINA4, RAB25,
STX18, RINT1, EHD1, SCRIB, SCFD1, GABARAPL2, RALGPS2, EXOC3L4, TRAPPC5, ARL13B, RAB11FIP5, AP1M2, SLCO6A1, TRAPPC6A, CYTH1, VAMP4, BNIP1, VPS16, PATJ, GABARAPL1, ARL3, OPN1LW, UNC13D, VPS39, PI4KB,
OCRL, TRIP10, CTTN, LGALS4, USO1, MMP14, IKBKG, STX6, HCLS1, INS, STXBP1, WWC1, TRAPPC10, ANLN, FLNA, YBX3, RAB17, YKT6, PARD3, CLTCL1, RAB40AL, ASAP1, TRAPPC8, FLNB, TRIP11,
EVI5, SEPTIN9, RAB8B, PIK3C3, SYTL4, PKHD1, RAB3B, PRKCSH, SEC13, RGL3, PREB, TRAPPC2, SRC, CALM3, RABGEF1, SEC24B, RALGAPA1, RAB14, LAPTM4B, ZW10, ULK1, EPS15, CLTC, RAB2A, TBC1D4,
SEPTIN2, MYC, TRAPPC4, AMPH, CALML5, DNAH8, RAB23, RAB30, CALML6, CALML4, CALML3, FLNC, VPS8, EGF, SNAP29, EGFR, GAPVD1, PIKFYVE, BECN1, BIN1, CNTN1, SMOX, SEPTIN3, CEP55, SEPTIN6,
TJP1, MTOR, GOLGA2, UNC13A, STX1A, EPN2, ESS2, ARMC1, PODXL, EPN3, PIP5K1C, MLPH, CTNNB1, SNX1, CC2D2A, TIAM1, ARHGAP4, VPS50, CRB3, TGOLN2, CEP164, STXBP3, SNX3, SPAG9, RPH3A,
NUMB, RAB27B, RAB11FIP1, RALGPS1, RTN1, SYTL2, REPS1, NUMBL, SEPTIN5, TBC1D30, CCZ1B, CFL2, CLINT1, TNFAIP2, CLIP1, CRB1, CEP290, FHDC1, VPS35, STX2, LGALS12, VPS18, PIK3CB, KIF3A, EHBP1,
PIK3CA, IGF2R, SEPTIN4, KIF17, PIK3CG, GAPDH, CLSTN1, LAMP1, RUBCN, VPS4A, CHMP2A, SNAPIN, IQGAP2, CTNND1, SEC61A1, VPS29, PLCD1, MAPK3, SYT1, DLG1, SEC22B, MON1A, ACAP2, OSBP, CRB2,
CBL, TGFBRAP1, BEX5, SCAMP2, BBS1, BDP1, TULP3, TLN1, IFT54, RHOG, RAB21, STX7, SNX18, SEPTIN1, TSG101, CEP83, MAPK8IP3, INSR, PKD1, VPS11, CYTH2, RAB7A, CD63, KIF5B, BAIAP2,
GOLGB1, ODF2, TLN2, SNX4, KIF23, PRKD1, ITSN2, TBC1D8B, KDELR1, OPTN, EZR, RAB28, SH3PXD2A, CDH2, SYTL1, SEC16A, IRF3, WDR44, BLOC1S6, SSTR3, RHOC, PIK3R4, USP33, ANXA2, PI4K2A,
CGN, RACGAP1, GOSR1, RHOB, RAB3D, BET1, RPGRIP1L, RAB3IL1, VPS26A, MADD, ARHGDIA, PIP4K2A, IFT25, SH3PXD2B, ATG14, GIT1, IFT27, RDX, ARL13A, STK38, WASF2, STXBP4, MKS1, CCP110, ZFYVE27,
RAP1A, SYNJ1, RAC2, MSN, RAB1B, MYOF, SH2B2, ARHGAP17, RAB11FIP4, RAB33B, NECTIN1, MTM1, VTI1A, CNTLN, RAB11FIP2, CDK1, IFT22, SERGEF, SYNJ2, RAB5C, SYT7, B9D1, KIF13A, MICALL1, ARF3,
GOLGA1, COPB1, ATG9A, PRKD2, DENND4A, STK38L, MAPK4, SNX9, MTMR2, TBC1D9B, RABGAP1, IFT52, GOLGA4, PRKD3, RRAS, ATG5, MICAL3, WIPI1, COPA, DENND4C, TAMALIN, GDI2, STX8, TCTN1, RAB40B,
PHGDH, SEPTIN11, VASP, AP1M1, FBF1, MYB, TP53, SSR2, MCOLN3, BBS5, TBKBP1, RB1CC1, SNAP91, PFN4, RAB31, BBS4, PXDN, RIMS1, ATG13, PXDNL, BLOC1S2, IQCB1, DNM2, GRIPAP1, NCK1,
CEP89, FN1, PFN3, ARFGEF2, RHEB, ARL5B, ARF5, TGFB1, ARL5A, ANXA8L1, AHI1, PICK1, ATG16L1, PLEKHA3, ZFYVE26, TMEM67, TRAF3, RAB38, CYTH3, IKBKE, GOSR2, PTEN, ITSN1, SNX17, ERVFRD-1,
STX19, ERVW-1, PFN1, LRGUK, RAPGEF4, PRKACG, STX12, CAV1, VAC14, GORASP1, MAP2K1, PCNT, HGS, NPHP4, JTB, DCTN1, ATG12, DNAJC6, PRKACB, OFD1, RAP2B, NBR1, IQGAP3, ATG7, ACAP1,
MCF2, VPS36, ARHGAP35, RAPGEF3, MYO10, ARHGAP9, PLEKHA8, RBSN, DISC1, RAB32, RAB9A, SNX27, UNC119, KRIT1, INVS, STX11, PI4KA, SFTPA2, SEPTIN8, DAB2, SYTL3, LDLR, SNX5, CERT1, VCL,
PRICKLE3, DVL1, SORBS1, HSP90AA1, RIC1, RAB22A, ERV3-1, PTGES2, GRB2, TMEM231, PIP5K1A, ANKRD6, RAB33A, KLC1, INPPL1, NRAS, FIG4, ATG101, REPS2, PLK1, CD164, PRICKLE4, KIRREL1, PARD3B, ADCY10,
RAB19, STX10, SCLT1, DTNBP1, CFTR, ARHGAP21, FSCN1, SNAP47, ARRB1, SCIN, MAP2K2, GORASP2, KIF13B, GOLGA8B, HSP90AB1, SERPINE2, EPN1, ARHGEF10, TRAPPC2L, GABARAP, RCC2, MAP4K2, PRICKLE2, SYTL5, GGA1,
POTEF, HSPA8, USP6, PDCD10, NKD2, RAB26, SEC23B, FGD1, NGF, VPS33A, GTPBP4, BBIP1, STXBP2, PRKCZ, NEDD4, EVI5L, MARCKS, ECT2, GSN, RAB34, RHOD, FURIN, TBC1D1, PRKCA, NIN,
NUP62, SEPTIN14, B9D2, CBY1, LMAN1, SEC24D, ARMH3, ERP29, SHH, RAP1B, PMCH, RAB5B, PARD6A, IFT74, VANGL2, SAR1A, IFT57, TCTN2, AKT2, SEC62, CHMP2B, PTK2, MAP4, CDC16, SDCBP,
CBLN1, SYP, MAPK6, GOLIM4, KIF3B, ARRB2, ARCN1, TMEM216, NPHP1, USP6NL, SEM1, PLD2, GCC1, ARPC1A, APPL1, RAB12, TMEM106B, RIN1, AGO1, RAB36, DOCK1, TNF, VAV2, VPS41, SPAST,
INSYN1, CCDC22, APBA1, MYO9B, C2CD3, FAM204A, FYCO1, EPS8, GPR161, SKP1, TLR4, TTC21B, AMBRA1, RHOT1, INPP4A, CEP97, C2CD2L, RABAC1, SEC63, TBC1D10A, GRIA2, AURKB, IQSEC1, SLC6A4, CDK5,
VWF, EHD3, MARK2, LIN7A, INPP5B, RGL4, GSK3B, VAPA, FLOT1, ARL8B, TPM1, ZNF641, TBC1D10B, MICAL1, PITPNM1, BLOC1S3, CRK, SNX6, ERC1, RAB43, MICALL2, HSPA4, ATL3, LIMK1, CDH5,
MAT2A, RAB24, TRAPPC11, SEPTIN12, CDIPT, TRAK1, NPHP3, PRPF19, GMIP, UNC13C, PICALM, CCNL2, RAB15, SEC14L1, CHMP6, PI3, ATL2, ARFRP1, ANK3, NIM1K, C2CD5, DNMBP, PIGR, FYN, MAN2A1,
CDC14A, MAP4K4, TRAF6, RAB18, FBXL15, SAV1, WIPF1, ULK2, STK11, DSG2, APP, SCAMP1, PYDC1, TBC1D2, IFT81, VPS28, ATG3, CCDC88A, APBA2, GCC2, DNM1, UVRAG, TPD52L2, MAP1LC3A, TCTN3,
FNBP1L, CD300C, ATP6V0A1, CBLL1, GGA2, SEC31B, BBS2, ANKFY1, RPTOR, YBX1, STXBP5L, GRIP2, CCDC93, CDC42EP5, CANX, TBC1D14, MYO7A, RPGR, OSBPL8, RIGI, RAB29, BAIAP3, BBS7, IL1B, TIPE2,
HDAC6, AKAP1, ARHGEF28, DENND1C, NEK8, RHOU, SNX2, CD4, MYO6, OCLN, KIF1A, NPHS1, SQSTM1, F11R, ABI1, BRAF, CA8, BLTP3B, TBC1D15, SLC6A1, ANXA13, UBE2Z, IFNB1, KIF24, BCL2,
PIK3C2A, RAPH1, GOPC, CGNL1, SH3BP5, WDR91, WDR19, AKAP10, GRIA1, ERBB2, TJP2, OR4D10, ARHGEF11, CUL3, VAV1, ARHGEF18, CD2AP, CDC5L, PARD6B, DDN, INTU, EXPH5, TSC2, CUL1, RAB37,
RCC1L, PTCH1, ACTRT1, DLG5, IRS1, MAP1LC3B, PREX1, WDPCP, CD81, EIPR1, ACTN4, SERPINB5, SBF2, SLC2A1, SNCA, STING1, NUP58, UPK3A, VPS26C, TBL1X, AQP2, DYNLT1, IGF1, NEDD4L, MYO18A,
RAB3GAP1, FLOT2, KIRREL3, VCP, GRIN2A, REEP5, GOLPH3L, IFT172, CIBAR2, DIAPH3, VTA1, ATP12A, ATP4A, MMP9, STARD8, SYT5, VAMP5, DENND5A, IFT140, CLIC3, IFT38, RAP2A, STARD13, AFDN, CORO1C,
YWHAZ, MBTPS1, ENTR1, MID2, GDI1, SYN1, ATP6V0A4, PERP, PDCD6IP, ATP7A, PEX3, MCHR1, CNTNAP4, WIPI2, CADPS, RPS6KB1, CD9, GRIN2B, TTC19, EPB41, GLI1, TXN2, ARL4A, STX17, SYT4,
ATP6V0A2, TBC1D12, NUP54, STK24, CELSR1, CD8A, RAB6B, TRAT1, JUN, MYO9A, CDC50A, RCC1, HRAS, SBF1, LRRK2, CYBB, GPR132, MAP1B, TNIK, SDF4, CNGB1, FAM91A1, MAL2, IFT122, RNASE3,
FGD4, IL6, STAT3, AQP3, ANK2, CASP3, CD44, SOS1, COPG1, CRY2, SGSM3, TCIRG1, UBQLN1, AKAP9, KIFAP3, TBC1D7, MPP2, PLEKHM2, SUGT1, ATG2A, IFT43, CHMP1A, IFNG, ESRP1, SH3BP5L,
PSMD5, DNM1L, IFT46, PLEKHF2, ARHGEF26, ATP6V1F, WASHC5, ROCK1, TANK, GGA3, MAPRE3, DDX3X, MAPK8, MAVS, TYRP1, LAMP2, CASP1, FNBP1, ANXA7, ARHGEF6, OSBPL5, TRIM67, CTSS, CPLANE2, SLC25A28,
SEC24A, LAX1, TBC1D5, VPS25, RNASE1, FMN1, STX1B, BCL11B, SEH1L, AURKA, VPS26B, COPE, TCF15, BLZF1, CNKSR1, DENND5B, PIP4K2C, ZFYVE9, KRTAP23-1, INPP5E, RHOJ, SLTM, IRF7, WASF1, BLOC1S1,
IST1, AP4M1, NBEAL2, MAGI3, RAPGEF2, MOB2, SYT16, CDC42BPA, GAP43, CNOT1, CCND1, MMP2, IKBKB, PRPSAP1, PSMD4, PAFAH1B1, SNPH, PRICKLE1, TLR3, MBTPS2, EPG5, TMEM237, LRPAP1, RNF103-CHMP3, RAB4B

Set: Exocyst
A protein complex peripherally associated with the plasma membrane that determines where vesicles dock and fuse. At least eight complex components are conserved between yeast and mammals. (Gene Ontology, GO_0000145)
Link: http://amigo.geneontology.org/amigo/term/GO:0000145
